Organism: Caenorhabditis elegans
Source: WormEnrichr library Coexpression Predicted GO Biological Process 2018
Set type: genes predicted for the term from their co-expression with genes already linked to it

Genes (184):
fath-1, asb-1, rpt-1, cdc-25.1, hmg-12, ran-3, mex-1, par-5, fsn-1, usip-1, C34C12.8, ubc-9, pyk-1, zipt-1, pas-4, oma-2, mex-6, F44E7.4, rml-1, snpc-1.2, htp-1, pos-1, czw-1, rpn-13, acl-6,
ima-1, F40F8.1, phb-2, bath-41, him-3, app-1, fem-3, xpo-2, psme-3, rad-8, erfa-3, exo-3, T13F2.2, pgap-1, sod-2, rpn-11, pas-7, kars-1, pas-6, ran-4, arl-8, nud-1, his-74, sgt-1, pgm-3,
ced-2, cyb-2.2, tdpt-1, meg-4, sqv-7, srdf-3, rpt-5, R74.7, eif-2A, pzf-1, F52C12.2, C36A4.4, Y57E12AL.6, pas-5, drp-1, C04B4.2, zipt-11, prdx-2, let-754, cgh-1, ife-3, act-2, hxk-1, gpd-1, ooc-3,
coq-5, rpn-12, inx-22, spr-2, F25B4.7, samp-1, aos-1, plk-2, dvc-1, rpt-4, rpn-3, sip-1, air-1, cyb-2.1, zipt-7.1, blos-4, inx-14, cdd-2, dhhc-6, pbs-1, sucl-2, daf-41, tmed-1, vps-26, metl-1,
gtf-2H3, edc-3, erl-1, npl-4.2, pas-2, chin-1, F52B5.2, cpna-3, tbp-1, uba-1, abi-1, atx-3, ufd-3, meg-1, daf-18, ima-2, hop-1, pbs-6, mei-2, pfn-1, asfl-1, syx-4, ubc-13, cdc-7, fem-2,
C17G10.1, hrpk-1, acl-3, natb-1, cdc-48.1, ran-1, cpb-3, rpn-7, swah-1, cutc-1, pbs-4, puf-3, rpn-8, pbs-2, gpd-4, pbs-7, puf-6, meg-2, rpt-2, vps-29, pas-1, gld-3, pbs-3, mut-14, psf-1,
prel-1, rpt-3, mex-5, C11D2.4, dhfr-1, T09F3.2, ari-1.4, popl-7, zif-1, ccnk-1, pbs-5, sun-1, rad-51, ndab-1, npp-19, rpn-5, rab-6.1, gtf-2H2C, puf-5, rpn-10, npp-22, rars-2, rpn-9, zwl-1, rpn-1,
got-2.2, cas-2, marc-3, zyg-11, spn-4, hpr-17, F56F11.4, wee-1.3, pie-1

Set: proteasomal ubiquitin-independent protein catabolic process (GO:0010499)
